GO term: positive regulation of interleukin-1 alpha production
Species: Gallus gallus
Database: Gene Ontology annotations
Description: Any process that activates or increases the frequency, rate, or extent of interleukin-1 alpha production.
Identifier: GO:0032730
Synonyms: positive regulation of IL-1 alpha production; up regulation of interleukin-1 alpha production; up-regulation of interleukin-1 alpha production; upregulation of interleukin-1 alpha production
Parent terms: is a regulation of interleukin-1 alpha production; is a positive regulation of interleukin-1 production
Regulates: positively regulates interleukin-1 alpha production
Aspect: biological process
Evidence codes: IEA electronic annotation

Genes annotated directly (1):
- ISL1 (ISL LIM homeobox 1): involved in, IEA
